Organism: Mus musculus
Source: miEAA, miRTarBase mature

microRNAs (1):
mmu-miR-758-3p

microRNA set: Cacna1b
